Disease: developmental and epileptic encephalopathy 83
Species: Rattus norvegicus
Database: Alliance of Genome Resources disease annotations
Description: A developmental and epileptic encephalopathy characterized by onset in the first days or months of life of frequent, usually refractory, seizures and profoundly impaired development that has material basis in homozygous or compound heterozygous mutation in the UGP2 gene on chromosome 2p15.
Identifier: DOID:0112218
Synonyms: Barakat-Perenthaler syndrome; DEE83; early infantile epileptic encephalopathy 83; EIEE83
Parent terms: is a early infantile epileptic encephalopathy; is a autosomal recessive disease; is a developmental and epileptic encephalopathy
Evidence codes: IEA electronic annotation

Associated genes (1):
- Ugp2 (UDP-glucose pyrophosphorylase 2): implicated via orthology, IEA based on UGP2 (Hsa)
